Organism: Homo sapiens
Source: Enrichr
Each entry lists genes associated with a disease.

Pulmonary Dysgenesis: DGCR2, TBX1, DGCR8, DGCR6, ESS2
3M Syndrome: KLC4, CUL7, CCDC8, OBSL1, INHA
46, XX Gonadal Sex Reversal: SOX3, NR5A1, SRY, MRPS22, SOX9, NR0B1
46,XX Gonadal Dysgenesis: PSMC3IP, NR5A1, NUP107, FSHR, MRPS22, POLR3H, BMP15, SPIDR
Abducens Palsy: KCNMA1-AS1, KCNMA1, CDH23, AIP, TRPV4, CCDC174, MEN1, IRF2BPL
Robinow Syndrome: FZD2, NXN, DVL1, WNT5A, DVL3, ROR2
Isolated Split Hand-Split Foot Malformation: WNT10B, SEM1, DLX5, DLX6, EPS15L1, BTRC, TP63
Akinetic Petit Mal: GABRB3, KCNK9, JRK, CACNA1A, CACNA2D2, EFHC1, CACNA1H
Absent Lacrimal Punctum: IGSF3, FGF10, UBR1, FGFR3, FGFR2, TP63
Cholesterol Gallstones: ABCB4, PRSS1, CYP7A1, SPINK1, CTRC, CFTR
Antiphospholipid Syndrome: SYCP2L, FRMD4A, PTPRO, PPARG, APOH, TSHR
Factor XII Deficiency: GRK6, MAP2K1, F12, PTPN11, MGAT2, BRAF
Acromegaly: AIP, GNAS, IGF1, GPR101, GH1
Glossitis: LMBRD1, SLC6A19, SLC46A1, PTPN22, SLC39A4
Allanson Pantzar McLeod Syndrome: ACE, HAAO, EBF3, AGTR1, REN, DHCR7, AGT, PAX2
Adenocarcinoma Of Duodenum: GREM1, MLH1, APC, NTHL1, MSH2, BMPR1A
Granulosa Cell Tumor: RARRES2, DICER1, LEPR, FOXL2, CMKLR1
Cerebral Amyloid Angiopathy: APP, CST3, TRAPPC12, APOE, PSEN2, HDAC9, ITM2B, NECTIN2
Adrenocorticotropic Hormone Deficiency: POMC, LHX3, CDH23, AIP, TBX19, MEN1, TP53, GLI3
Adrenocorticotropin Deficient Adrenal Insufficiency: RBM28, CDH23, AIP, TBX19, MEN1, NFKB2
Hypoplasia Of Mandible Relative To Maxilla: ERCC2, ERCC3, MPLKIP, GTF2E2, GTF2H5, RNF113A
Adrenomyeloneuropathy: IFNG, HMOX1, ABCD1, PEX13, PEX26, SOD2
Advanced Sleep Phase Syndrome: PER3, PER2, AANAT, CSNK1D, BHLHE40, CRY1, RORC, NFIL3
Anaplastic Ependymoma: RAB3A, RTBDN, GDNF, BCL7C, ZNF668, EPHB2
Hidrotic Ectodermal Dysplasia: RHOA, GJB2, ITGB4, BMS1, GJB6, ATP6V1B2
Lenticonus: COL4A3, COL4A5, COL4A4, RDH5, RHO, PRPH2, RLBP1
Partial Or Complete Agenesis Of Corpus Callosum: FOXP1, PUF60, FOXG1, PTCH1, DHCR7
Hypoplastic Hippocampus: SLC35A2, OSTM1, NDE1, CAMTA1, TBR1, CARS2
Alport Syndrome: COQ2, COL4A3, NPHS2, COL4A5, COL4A4, MYH9, MFF-DT
Alport Syndrome, X-Linked: COL4A3, NPHS2, COL4A5, COL4A4, MYH9, COL4A6
Hereditary Pancreatitis: PRSS2, CPA1, PRSS1, CASR, SPINK1, CTRC, CFTR
Heymann Nephritis: ALB, APOA1, GAA, C3, HLA-DQA1, HLA-DRB1
Sheldon-Hall Syndrome: MYH3, TNNT3, TPM2, TNNI2, PIEZO2, NALCN
Amniotic Bands: FERMT1, GLE1, GJB2, POMP, SMARCAD1, LORICRIN
Amyloid Polyneuropathy: GSN, TTR, APOA1, APOA1-AS, TGFBI, OSMR
Affective Psychosis: DAOA, HP, MTHFR, COMT, SLC6A4
1P36 Deletion Syndrome: SKI, RERE, PRDM16, KCNAB2, GABRD
Sacrococcygeal Teratoma: APC2, NSD1, SETBP1, MNX1, SETD2
Spongioblastoma: NOTCH2, PON1, SMO, HEY1, PTCH1, EWSR1, HES1, PMS2
Angioma: GNA14, IDH1, YAP1, IDH2, PTEN

Collection: GeDiPNet 2023
